Organism: Mus musculus
Source: Rat Genome Database disease ontology annotations (part 2 of 2)
Further genes annotated only to more specific terms: 6898
Evidence codes: EXP inferred from experiment; IDA direct assay; IEP expression pattern; IMP mutant phenotype; ISO sequence orthology

Genes annotated directly, continued:
- Krt5: ISO from CTD PMID:25330770
- Krt8: ISO from CTD PMID:20061804
- L3mbtl3: ISO from CTD PMID:29915430
- Lamtor5: ISO from CTD PMID:26229107
- Lbx1: ISO from CTD PMID:19651985
- Lcn11: ISO from CTD PMID:22296396
- Ldhal6b: ISO from CTD PMID:20562527
- Ldhb: ISO from CTD PMID:23437403
- Lef1: ISO from CTD PMID:27811057
- Lep (leptin): ISO from CTD PMID:21353530
- Lepr: ISO from CTD PMID:21353530
- Lgr6: ISO from CTD PMID:18507500
- Limd2: ISO from CTD PMID:18925433
- Llgl1: ISO from CTD PMID:16298037
- Llgl2: ISO from CTD PMID:28114269
- Loxl2: ISO from CTD PMID:19330836
- Lpar1: ISO from CTD PMID:16298037
- Lrrc3b: ISO from CTD PMID:29915430
- Lrrc56: ISO from ClinVar PMID:11150980
- Lsp1: ISO from CTD PMID:17529967
- Macir: ISO from CTD PMID:30705370
- Mad1l1: ISO PMID:11423979
- Mal: ISO from CTD PMID:19208741
- Malat1: ISO from CTD PMID:29912916
- Man2c1: ISO from CTD PMID:29915430
- Map2k4: susceptibility, ISO PMID:19404734
- Map2k7: ISO from CTD PMID:21317887
- Map3k1: ISO from CTD PMID:17529967
- Mcph1 (microcephaly, primary autosomal recessive 1): severity, ISO PMID:20632086
- Mdm2: ISO from CTD PMID:26229107
- Mdm4: ISO from CTD PMID:23535733
- Mecom: ISO from CTD PMID:23770046
- Med12: ISO from CTD PMID:25038752
- Med28 (mediator complex subunit 28): ISO from CTD PMID:21942447
- Meis1: ISO from CTD PMID:19776672
- Mettl6: ISO from CTD PMID:25151356
- Mfge8 (milk fat globule EGF and factor V/VIII domain containing): ISO from CTD PMID:21127199
- Mif: ISO from CTD PMID:19602265
- Mir101b: ISO from CTD PMID:24475105
- Mir10a (microRNA 10a): ISO from CTD PMID:20099276
- Mir10b: ISO from CTD PMID:20099276
- Mir126a: ISO from CTD PMID:20099276
- Mir127: ISO from CTD PMID:20099276
- Mir132: ISO from CTD PMID:20099276
- Mir141: ISO from CTD PMID:20099276
- Mir145a (microRNA 145a): ISO from CTD PMID:21463514
- Mir146: ISO from CTD PMID:20099276
- Mir152: ISO from CTD PMID:28544374
- Mir200b: ISO from CTD PMID:19839049
- Mir200c: ISO from CTD PMID:19839049
- Mir205: ISO from CTD PMID:20099276
- Mir206: ISO from CTD PMID:20099276
- Mir214: ISO from CTD PMID:20099276
- Mir221: ISO from CTD PMID:20099276
- Mir222: ISO from CTD PMID:20099276
- Mir24-2: ISO from CTD PMID:21463514
- Mir29a: ISO from CTD PMID:20099276
- Mir301: ISO from CTD PMID:29763890
- Mir342: ISO from CTD PMID:20099276
- Mir345 (microRNA 345): ISO from CTD PMID:20099276
- Mir429 (microRNA 429): ISO from CTD PMID:20099276
- Mir489 (microRNA 489): ISO from CTD PMID:20099276
- Mki67: ISO from CTD PMID:15706428
- Mme: ISO from CTD PMID:23063927
- Mmp13: disease progression, ISO PMID:18373849
- Mmp14: ISO from CTD PMID:24014025
- Mmp1a: EXP from CTD PMID:25330770
- Mmp1b: ISO from CTD PMID:23548910
- Mmp2: ISO PMID:17642161; ISO PMID:17851253; ISO from CTD PMID:18398872 | disease progression, ISO PMID:15538048; ISO PMID:16949931
- Mmp3: ISO from CTD PMID:16298037
- Mmp9: ISO from CTD PMID:19617202; ISO PMID:21159820; ISO PMID:23570558 | disease progression, ISO PMID:15538048; ISO PMID:18172859; ISO PMID:21151179
- Mrpl13: ISO from CTD PMID:21466612
- Mrpl19: ISO from CTD PMID:21466612
- Mrpl9: ISO from CTD PMID:21466612
- Mrps22: ISO from CTD PMID:21466612
- Mrps23: ISO from CTD PMID:25151356
- Mrps28: ISO from CTD PMID:21466612
- Mrps7: ISO from CTD PMID:21466612
- Msh6: ISO from ClinVar PMID:25741868
- Mst1: ISO from CTD PMID:28114269
- Mt3: ISO from CTD PMID:21170156
- Mtdh: ISO from CTD PMID:19111877
- Mthfr: ISO from CTD PMID:16777985
- Mtor: ISO from CTD PMID:30705370
- Mtr: ISO from CTD PMID:17595805
- Myc: IEP PMID:20820192 | treatment, ISO PMID:22439659
- Myh9: ISO from CTD PMID:28650484
- Nat2: ISO from CTD PMID:19692670
- Ncoa1: ISO from CTD PMID:20332317
- Ncoa2: ISO from CTD PMID:20332317
- Ncoa3: ISO from CTD PMID:20332317
- Ncor1: ISO from CTD PMID:19781322
- Ndrg1: ISO from CTD PMID:15341671
- Ndufs3: ISO from CTD PMID:21466612
- Nectin2: ISO from CTD PMID:23758976
- Nfe2l2: ISO from CTD PMID:32621833
- Nfkbia: ISO from CTD PMID:16298037
- Nisch: ISO from CTD PMID:29912916
- Nmbr: ISO from CTD PMID:24349381
- Nop9: ISO from CTD PMID:18507500
- Norad: ISO from CTD PMID:26942882
- Nos2: ISO from CTD PMID:15631943
- Nos3: ISO from CTD PMID:15375496
- Notch1: ISO from CTD PMID:21036696
- Notch2: ISO from CTD PMID:21036696
- Notch3: ISO from CTD PMID:21036696
- Notch4: ISO from CTD PMID:21036696
- Nqo1: ISO from CTD PMID:18511948
- Nr2f1: ISO from CTD PMID:11850205
- Nr2f6: ISO from CTD PMID:11850205
- Nrcam: ISO from CTD PMID:18507500
- Nrg1: ISO from CTD PMID:19617202
- Nrip1: ISO from CTD PMID:22267197
- Nsd2: ISO from CTD PMID:24874954
- Nsun6: ISO from CTD PMID:28114269
- Nudt17: ISO from CTD PMID:29915430
- Nudt2: ISO from CTD PMID:20533549
- Ocln: ISO from CTD PMID:17459053
- Ogt (O-linked N-acetylglucosamine (GlcNAc) transferase (UDP-N-acetylglucosamine:polypeptide-N-acetylglucosaminyl transferase)): severity, IMP PMID:24214978
- Pabpc1: ISO from CTD PMID:21466612
- Pak1: ISO from CTD PMID:20179234
- Pak2: ISO PMID:22886747
- Palb2: ISO from ClinVar PMID:17200668; ISO from CTD PMID:28825726
- Parp1: ISO from CTD PMID:20941507
- Pcbp1: ISO from CTD PMID:35639300
- Pcdhgb6: ISO from CTD PMID:15818620
- Pcna: disease progression, ISO PMID:8098267
- Pde2a: ISO from CTD PMID:12972520
- Pdgfa: ISO from CTD PMID:16298037
- Pdgfrb: IMP PMID:17050049
- Pdpk1: ISO from CTD PMID:24739482
- Pdzk1: ISO from CTD PMID:25751625
- Pecam1: IDA PMID:21890879
- Per3: ISO from CTD PMID:20625127
- Pgr (progesterone receptor): ISO from CTD PMID:19436038
- Phgdh: ISO from CTD PMID:21804546
- Pik3ca: ISO PMID:16847462; ISO PMID:18955974; ISO from CTD PMID:19196980
- Pik3r1: IEP PMID:17699716
- Pim1: ISO from CTD PMID:16298037
- Pin1: ISO from CTD PMID:19671742
- Pkd1: ISO from ClinVar PMID:25741868
- Pla2g4a: ISO from CTD PMID:21119660
- Plaat3: IDA PMID:9049257
- Plekhd1: ISO from CTD PMID:29915430
- Pms2: ISO from ClinVar PMID:25741868
- Pole (polymerase (DNA directed), epsilon): ISO from ClinVar PMID:24844595
- Ppargc1b: ISO from CTD PMID:20961995
- Ppp1r12b: ISO from CTD PMID:28650484
- Prc1: ISO from CTD PMID:25038754
- Prkca: ISO PMID:15454252; ISO PMID:17965220; ISO PMID:9474241
- Prss46 (serine protease 46): EXP from CTD PMID:29915430
- Psen2: ISO PMID:16474849
- Pten: ISO PMID:16847462; ISO from CTD PMID:18066063; ISO from ClinVar PMID:21194675
- Ptges: ISO PMID:16353170
- Ptgs1: ISO from CTD PMID:18488158
- Ptgs2: ISO PMID:14605950; ISO from CTD PMID:16127422; ISO PMID:18612134 | susceptibility, ISO PMID:18334709
- Pthlh: ISO from CTD PMID:22267197
- Ptk2: ISO PMID:16136050; ISO PMID:16457699
- Ptprd: ISO from CTD PMID:18507500
- Rad50: ISO PMID:16474176 | treatment, ISO PMID:11373271
- Rad51b: ISO from CTD PMID:19330030
- Rad51c: ISO from CTD PMID:20400964
- Raf1: ISO from CTD PMID:12432273
- Ralyl: ISO from CTD PMID:21466612
- Rara: ISO from CTD PMID:26437033
- Rarb: ISO from CTD PMID:16255778
- Rassf1: ISO PMID:12222680; ISO PMID:17325427
- Rb1: ISO PMID:11108660; ISO from CTD PMID:14672398 | disease progression, ISO PMID:1567185
- Rb1cc1: ISO from CTD PMID:21466612
- Rbm3: ISO from CTD PMID:19734850
- Rbp4: ISO from CTD PMID:35191604
- Rccd1: ISO from CTD PMID:29915430
- Recql: ISO from CTD PMID:25915596
- Rela: ISO PMID:16322341; ISO PMID:16728586; ISO from CTD PMID:20154269
- Reps2 (RALBP1 associated Eps domain containing protein 2): ISO from CTD PMID:19776672
- Ret: ISO from ClinVar PMID:10646792
- Rgs2 (regulator of G-protein signaling 2): ISO from CTD PMID:16298037
- Ribc2: ISO from CTD PMID:21466612
- Ric8a: ISO from CTD PMID:29915430
- Rmnd1: ISO from CTD PMID:29915430
- Rnf115: ISO from CTD PMID:25751625
- Rnf182: ISO from CTD PMID:18507500
- Ror1: ISO from CTD PMID:28114269
- Rpl23a: ISO from CTD PMID:21466612
- Rpl31: ISO from CTD PMID:21466612
- Rplp2 (ribosomal protein lateral stalk subunit P2): ISO from CTD PMID:29915430
- Rps4x: ISO from CTD PMID:21466612
- Rps6: ISO from CTD PMID:20197467
- Rps6kb2: ISO from CTD PMID:20953835
- Rps7: ISO from CTD PMID:21466612
- Rps8: ISO from CTD PMID:21466612
- Rrad: ISO from CTD PMID:17195088
- Rspo3: ISO from CTD PMID:17468756
- Runx2 (runt related transcription factor 2): ISO from CTD PMID:32198086
- Rxrb: ISO from CTD PMID:22322885
- Serpinb2: ISO from CTD PMID:16298037
- Serpinb5: ISO from CTD PMID:16799634
- Setbp1: ISO from CTD PMID:25751625
- Setd2: ISO from CTD PMID:26437033
- Sfrp1: ISO from CTD PMID:18283316
- Sfrp2: ISO from CTD PMID:18283316
- Sfrp5: ISO from CTD PMID:18283316
- Shmt1: ISO PMID:17311260; ISO from CTD PMID:17595805
- Sim1 (single-minded family bHLH transcription factor 1): ISO from CTD PMID:15818620
- Sirt1: ISO from CTD PMID:19839049
- Slc10a6: ISO from CTD PMID:30186172
- Slc16a3: ISO from CTD PMID:22313602
- Slc28a1: ISO from CTD PMID:16837820
- Slc2a1: ISO from CTD PMID:20197467
- Slc2a10: ISO from CTD PMID:25151356
- Slc2a2: ISO from CTD PMID:19579870
- Slc2a5: ISO from CTD PMID:15449313
- Slc39a6: ISO from CTD PMID:12839489
- Slc5a5: ISO from CTD PMID:12489024
- Slco1b2: ISO from CTD PMID:21457551
- Smad4: ISO from ClinVar PMID:10479724
- Snai1: ISO from CTD PMID:11850205
- Snai2: ISO from CTD PMID:11850205
- Sncg: ISO from CTD PMID:20595634
- Snx32 (sorting nexin 32): ISO from CTD PMID:29915430
- Socs1: ISO PMID:15361843
- Socs2 (suppressor of cytokine signaling 2): disease progression, ISO PMID:17651480
- Sod2: ISO PMID:15168344; ISO from CTD PMID:17965603
- Spata18: ISO from CTD PMID:29915430
- Spp1: ISO from CTD PMID:18949741
- Src: ISO from CTD PMID:21357651 | disease progression, ISO PMID:19830888
- Srebf2: ISO from CTD PMID:30394316
- St14: disease progression, ISO PMID:17163404
- Stard8 (StAR related lipid transfer domain containing 8): ISO from CTD PMID:18507500
- Stat3: ISO from CTD PMID:14975756
- Stat5a: ISO from CTD PMID:15609129; ISO PMID:15609129; ISO PMID:16133357
- Stc2: ISO from CTD PMID:18492817
- Stmn1: ISO from CTD PMID:17659439
- Stxbp4: ISO from CTD PMID:29915430
- Sult1a1: ISO PMID:16328031; ISO PMID:16875543 | disease progression, ISO PMID:15377847 | onset, ISO PMID:12373301
- Syne1: ISO from CTD PMID:18507500
- Synj2: ISO from CTD PMID:16298037
- Tafa4: ISO from CTD PMID:15818620
- Tank: ISO from CTD PMID:16298037
- Tbx3: ISO from CTD PMID:21098263
- Tcl1b1: ISO from CTD PMID:20228224
- Tert: ISO PMID:14654933; ISO from CTD PMID:23535731 | disease progression, ISO PMID:17616810; ISO PMID:17974999 | susceptibility, ISO PMID:17848914
- Tfap2a: ISO from CTD PMID:16204029
- Tff1: disease progression, ISO PMID:16267614
- Tfpi2: ISO from CTD PMID:16298037
- Tfrc: ISO from CTD PMID:16904380
- Tgm2: ISO from CTD PMID:19579870
- Thbs1: ISO from CTD PMID:9309585
- Themis2: ISO from CTD PMID:19942713
- Timp2: ISO PMID:17240786; ISO PMID:17642161
- Timp4: ISO PMID:9190892
- Tle3: ISO from CTD PMID:19075277
- Tmem25: ISO from CTD PMID:19776672
- Tnf: ISO from CTD PMID:16298037
- Tnfrsf10b: disease progression, ISO PMID:16033835
- Tnfsf10: ISO from CTD PMID:18483385
- Tnip1: ISO from CTD PMID:16298037
- Top2a: ISO from CTD PMID:11583189 | disease progression, ISO PMID:18465341; ISO PMID:18702822; ISO PMID:19996222
- Tox3: ISO from CTD PMID:17529967
- Trerf1: ISO from CTD PMID:19075277
- Trim12a: EXP from CTD PMID:25330770
- Trim47: ISO from CTD PMID:31981573
- Trmt11: ISO from CTD PMID:30705370
- Trp53: EXP from CTD PMID:12165863; ISO from ClinVar PMID:10064694; ISO from ClinVar PMID:11793474; 9 more | susceptibility, ISO PMID:18230179
- Trp53bp1: IMP PMID:12374701; ISO from CTD PMID:30705370
- Trp53bp2: ISO from CTD PMID:28650484
- Trp63: EXP from CTD PMID:25739959
- Trp73: ISO from CTD PMID:28212736
- Tubb3: ISO from CTD PMID:21781528
- Txn1 (thioredoxin 1): ISO from CTD PMID:30396169
- Tymp: disease progression, ISO PMID:16854285
- Tyms: ISO from CTD PMID:16723031
- Ubd: ISO from CTD PMID:29915430
- Ube2c: ISO from CTD PMID:17659439
- Ublcp1: ISO from CTD PMID:29915430
- Umps: ISO from CTD PMID:19020767
- Upk1b (uroplakin 1B): ISO from CTD PMID:25330770
- Vdr: ISO from GAD PMID:15118671; ISO from CTD PMID:16280049
- Vegfa: ISO PMID:19567820; ISO PMID:19722158
- Vegfb (vascular endothelial growth factor B): ISO from CTD PMID:23146280
- Vegfc: ISO from CTD PMID:18509974
- Vim: ISO from CTD PMID:21501481
- Vps39: ISO from CTD PMID:21466612
- Wnt1: ISO from CTD PMID:37580403
- Wnt10b: ISO from CTD PMID:12437293
- Wt1: ISO from CTD PMID:14961577
- Wwox: ISO from CTD PMID:17200365
- Wwp1: ISO PMID:17726579
- Xrcc1: disease progression, ISO PMID:17381415 | susceptibility, ISO PMID:16596326; ISO PMID:19051060
- Xrcc2: ISO from CTD PMID:12023982
- Xrcc3: ISO from CTD PMID:12023982; ISO from GAD PMID:15118671
- Yap1 (yes-associated protein 1): ISO from CTD PMID:28114269
- Ybx1: ISO from CTD PMID:15703814
- Zc3h11a: ISO from CTD PMID:25038754
- Zeb1: ISO from CTD PMID:19839049
- Zeb2: ISO from CTD PMID:19839049
- Zfp366: EXP from CTD PMID:21122099; ISO from CTD PMID:20008677
- Zswim5: ISO from CTD PMID:29915430

Genes annotated directly: ISO from CTD (6):
Nqo2 Phb1 Ppm1d Rad51 Rad54l Slc67a1

Genes annotated directly: ISO from ClinVar (4):
Aagab, Il2, Il7r, Tgfbr1

Shown not to apply (7):
- Ager : no association, ISO PMID:22497255
- Cyp3a41a (cytochrome P450, family 3, subfamily a, polypeptide 41A): no association, ISO PMID:15180491
- Sult1a1 : no association, ISO PMID:16080486; ISO PMID:16637266
- Jup : no association, ISO PMID:17008277
- Shmt1 : no association, ISO PMID:17311260
- Xrcc1 : no association, ISO PMID:16963196
- Mmp9 : no association, ISO PMID:20725776

Disease: Breast Neoplasms
Tumors or cancer of the human BREAST.
Identifier: DOID:9008939
Synonyms: breast neoplasm; breast tumor; breast tumors; human mammary neoplasm; human mammary neoplasms
Parent terms: is a breast disease; is a Neoplasms by Site
Child terms with annotated genes: breast benign neoplasm (2); breast cancer (7166); Male Breast Neoplasms (6); Animal Mammary Neoplasms (319); Inflammatory Breast Neoplasms (4); Triple Negative Breast Neoplasms (25)
